GO term: symbiont-containing vacuole membrane
Species: Rattus norvegicus
Database: Gene Ontology annotations
Description: The lipid bilayer surrounding a symbiont-containing vacuole, derived from both the host and symbiont.
Identifier: GO:0020005
Synonyms: parasitophorous vacuolar membrane
Parent terms: is a organelle membrane; part of symbiont-containing vacuole
Aspect: cellular component
Evidence codes: IEA electronic annotation; ISO sequence orthology

Genes annotated directly (4):
- Gbp7 (guanylate binding protein 7): located in, IEA; ISO
- Gbp1 (guanylate binding protein 1): located in, ISO
- Gbp4 (guanylate binding protein 4): located in, IEA; ISO
- Gbp2 (guanylate binding protein 2): located in, ISO
